CSPG4 (Homo sapiens): relations recorded in curated interaction databases

CSPG4 interacts with ADAM10 (IntAct) [PMID 26686862]; ALK (BioGRID) [PMID 33961781]; ALPG (BioGRID) [PMID 33961781]; ALPP (BioGRID) [PMID 33961781]; ANTXR1 (BioGRID) [PMID 33961781]; ATF7IP (BIND/IntAct/HPRD) [PMID 15231748]; BCAR1 (HPRD) [PMID 10587647]; BTNL2 (BioGRID) [PMID 33961781]; C1QA (HPRD) [PMID 9013976]; C1QTNF9B (BioGRID) [PMID 33961781]; CAPNS1 (BioGRID) [PMID 22939629]; CBLN4 (BioGRID) [PMID 33961781]; CDC42 (BioGRID/HPRD) [PMID 10587647]; CFTR (IntAct) [PMID 36012204]; CNTN2 (BioGRID) [PMID 33961781]; CRP (BioGRID) [PMID 33961781]; DNASE1L1 (BioGRID) [PMID 33961781]; EEF2 (BioGRID) [PMID 30131676]; EIF4B (BioGRID) [PMID 30131676]; FBXO2 (BioGRID) [PMID 33961781]; FBXO6 (BioGRID) [PMID 33961781]; FCGR3B (BioGRID) [PMID 33961781]; FGF2 (BioGRID) [PMID 23124902]; FGFR3 (BioGRID) [PMID 23124902]; GGH (BioGRID) [PMID 33961781].
CSPG4 interacts with GRIA2 (HPRD) [PMID 12458226]; GRIP1 (BioGRID/HPRD) [PMID 12458226]; GRIP2 (BioGRID/HPRD) [PMID 12458226]; HNRNPH1 (BioGRID) [PMID 26760575]; IDS (BioGRID) [PMID 33961781]; IGHM (BioGRID) [PMID 33961781]; IGLL5 (BioGRID) [PMID 33961781]; IL12RB1 (BioGRID) [PMID 33961781]; IL5RA (BioGRID) [PMID 33961781]; KCNK3 (IntAct) [PMID 36012204]; KRAS (BioGRID) [PMID 34079125]; LAMP1 (IntAct/BioGRID) [PMID 29568061]; LECT2 (BioGRID) [PMID 33961781]; LGALS1 (BioGRID) [PMID 33961781]; LGALS12 (BioGRID) [PMID 33961781]; LGALS3 (IntAct/BioGRID) [PMID 26186194, 28514442, 33961781]; LGALS7 (BioGRID) [PMID 33961781]; LGALS7B (BioGRID) [PMID 33961781]; LGALS8 (IntAct/BioGRID) [PMID 26186194, 28514442, 33961781]; LGALS9 (IntAct/BioGRID) [PMID 26186194, 28514442, 33961781]; LY86 (BioGRID) [PMID 33961781]; MFAP4 (BioGRID) [PMID 33961781]; MPDZ (HPRD) [PMID 10967549]; NCR3 (BioGRID) [PMID 33961781]; NEDD9 (IntAct) [PMID 22984505].
CSPG4 interacts with NRAS (BioGRID) [PMID 30639242]; NXPH1 (BioGRID) [PMID 33961781]; NXPH3 (BioGRID) [PMID 33961781]; PABPC1 (IntAct) [PMID 26496610]; PCBP4 (IntAct/BioGRID) [PMID 26186194, 28514442, 33961781]; PHETA1 (BioGRID) [PMID 33961781]; PI15 (BioGRID) [PMID 33961781]; PRG2 (BioGRID) [PMID 33961781]; PTK2 (HPRD) [PMID 10587647]; RAMP1 (BioGRID) [PMID 33961781]; RNF4 (BioGRID) [PMID 29180619]; RPN2 (BioGRID) [PMID 36168628]; RYK (BioGRID) [PMID 33961781]; SDF2L1 (BioGRID) [PMID 33961781]; SIRPD (BioGRID) [PMID 33961781]; SORT1 (IntAct/BioGRID) [PMID 26496610]; SPCS3 (BioGRID) [PMID 33961781]; TCTN1 (BioGRID) [PMID 33961781]; TGOLN2 (BioGRID) [PMID 35696571]; TM2D3 (BioGRID) [PMID 33961781]; TMEM87A (BioGRID) [PMID 33961781]; TNK2 (HPRD) [PMID 10587647]; TOP3B (BioGRID) [PMID 35748872]; TRGV3 (BioGRID) [PMID 33961781]; TRIM67 (BioGRID) [PMID 36215168].
CSPG4 interacts with TSHR (BioGRID) [PMID 33961781]; TSPAN15 (IntAct) [PMID 26686862]; TSPAN5 (IntAct) [PMID 26686862]; VIRMA (BioGRID) [PMID 29507755]; YTHDC1 (BioGRID) [PMID 34048709]; ZNF644 (IntAct/BioGRID) [PMID 26496610].
CSPG4 is in a complex with ITGA3 (CORUM) [PMID 15181153]; ITGB1 (CORUM) [PMID 15181153]; LGALS3 (CORUM) [PMID 15181153].